GO term: metal chelating activity
Species: Mus musculus
Database: Gene Ontology annotations
Description: The formation of bonds from two or more atoms within the same ligand to a metal atom in complexes in which the metal is part of a ring.
Identifier: GO:0046911
Synonyms: metal chelation
Parent terms: is a metal ion binding
Aspect: molecular function
Evidence codes: IEA electronic annotation; ISO sequence orthology

Genes annotated directly (1):
- Apoe (apolipoprotein E): enables, IEA; ISO
